intestinal cancer
Mus musculus, Rat Genome Database disease ontology annotations

A gastrointestinal system cancer that is located in the intestine.

Identifier: DOID:10155
Synonyms: intestinal cancers; intestines cancer; malignant intestinal tumors; malignant neoplasm of intestine
Parent terms: is a gastrointestinal system cancer; is a Intestinal Neoplasms
Child terms with annotated genes: small intestine cancer (18); large intestine cancer (4203)
Further genes annotated only to more specific terms: 4209
Evidence codes: IGI genetic interaction; ISO sequence orthology

Genes annotated directly (2):
- Atm (ataxia telangiectasia mutated): ISO from ClinVar PMID:11606401
- Rad52 (RAD52 homolog, DNA repair protein): disease progression, IGI PMID:27984746
